Gene set: cellular response to molecule of bacterial origin
Species: Homo sapiens
Database: Harmonizome dataset GO Biological Process Annotations
Description: Any process that results in a change in state or activity of a cell (in terms of movement, secretion, enzyme production, gene expression, etc.) as a result of a stimulus by molecules of bacterial origin such as peptides derived from bacterial flagellin. (Gene Ontology, GO_0071219)
Link: http://amigo.geneontology.org/amigo/term/GO:0071219
Set type: biological process
Association: gene-biological process associations from curated gene annotations
Measurement: association by literature curation

Genes (96):
ABCA1 ABL1 ACOD1 ADAM9 AICDA ANKRD1 ARG1 ASS1 AXL CACTIN CAMP CCL2 CCL20 CCR5 CD14 CD180 CD36 CD40 CD86 CDC73 CEBPE CMPK2 CSF2 CSF3 CTR9
CX3CR1 CXCL10 CXCL16 CXCL8 CYP11A1 CYP17A1 DAB2IP EDNRB FZD5 GBP2 GFI1 GSTP1 HMGB2 ICAM1 IFNG IL10 IL12B IL24 IL6 IRF8 LBP LCN2 LILRB1 LITAF MAPK14
MAPK8 MAPK9 MEF2C MRC1 NFKB1 NFKBIB NFKBIL1 NLRP3 NOD2 NOS2 NR1D1 NR1H3 PAF1 PDE4B PDE4D PLSCR3 PLSCR4 PYCARD RARA RELA RIPK2 SELENOS SERPINE1 SGMS1 SHPK
SIRT2 SPON2 SRC STAR TIRAP TLR1 TLR2 TLR4 TLR5 TLR6 TNFAIP3 TNFRSF1B TNFSF4 TNIP2 TNIP3 TRAF6 TREM2 TSPO WNT5A XBP1 ZC3H12A
